ROCK2
Homo sapiens, Harmonizome dataset PhosphoSitePlus Substrates of Kinases

Rho-associated, coiled-coil containing protein kinase 2. The protein encoded by this gene is a serine/threonine kinase that regulates cytokinesis, smooth muscle contraction, the formation of actin stress fibers and focal adhesions, and the activation of the c-fos serum response element. This protein, which is an isozyme of ROCK1 is a target for the small GTPase Rho. [provided by RefSeq, Jul 2008] (NCBI Entrez Gene Database, 9475)

Link: http://www.ncbi.nlm.nih.gov/gene/9475
Set type: kinase
Association: substrate-kinase associations from low-throughput or high-throughput phosphoproteomics data
Measurement: association by data aggregation

Genes (19):
- APP (amyloid beta precursor protein)
- BACE1 (beta-secretase 1)
- CNN3 (calponin 3)
- DPYSL2 (dihydropyrimidinase like 2)
- EEF1A1 (eukaryotic translation elongation factor 1 alpha 1)
- EZR (ezrin)
- IRF4 (interferon regulatory factor 4)
- IRS1 (insulin receptor substrate 1)
- LIMK2 (LIM domain kinase 2)
- MSN (moesin)
- MYL12B (myosin light chain 12B)
- PPP1R12A (protein phosphatase 1 regulatory subunit 12A)
- PPP1R14A (protein phosphatase 1 regulatory inhibitor subunit 14A)
- PPP1R14B (protein phosphatase 1 regulatory inhibitor subunit 14B)
- RDX (radixin)
- SH3GL2 (SH3 domain containing GRB2 like 2, endophilin A1)
- SLC9A1 (solute carrier family 9 member A1)
- SORL1 (sortilin related receptor 1)
- TNNI3 (troponin I3, cardiac type)
